# Ectromelia virus ERPV schlafen

Organism: Homo sapiens
Source: Enrichr library Virus-Host PPI P-HIPSTer 2020
Set type: human proteins that interact, or are predicted to interact, with a virus or viral protein
Resource: http://phipster.org/

Genes (10):
- ATM (ATM serine/threonine kinase)
- BRCA1 (BRCA1 DNA repair associated)
- CSNK2A1 (casein kinase 2 alpha 1)
- ELAVL1 (ELAV like RNA binding protein 1)
- GRB2 (growth factor receptor bound protein 2)
- PFAS (phosphoribosylformylglycinamidine synthase)
- SRC (SRC proto-oncogene, non-receptor tyrosine kinase)
- STAT1 (signal transducer and activator of transcription 1)
- STAT3 (signal transducer and activator of transcription 3)
- SUMO2 (small ubiquitin like modifier 2)
